GO term: ATP-gated ion channel activity
Species: Mus musculus
Database: Gene Ontology annotations
Description: Enables the transmembrane transfer of an ion by a channel that opens when ATP has been bound by the channel complex or one of its constituent parts.
Identifier: GO:0035381
Parent terms: is a ligand-gated channel activity
Child terms with annotated genes: extracellularly ATP-gated monoatomic cation channel activity (7); mitochondrial ATP-gated potassium channel activity (1); intracellularly ATP-gated ion channel activity (1)
Aspect: molecular function
Evidence codes: IEA electronic annotation; ISO sequence orthology; ISS sequence or structural similarity

Genes annotated directly (2):
- P2rx4 (purinergic receptor P2X, ligand-gated ion channel 4): enables, ISS; ISO
- P2rx5 (purinergic receptor P2X, ligand-gated ion channel, 5): enables, ISO; IEA

Further genes annotated to more specific terms (7):
Ccdc51, P2rx7, P2rx6, P2rx3, Cftr, P2rx2, P2rx1
